Transcription factor: ZBTB18 (zinc finger and BTB domain containing 18)
Species: Homo sapiens
Database: DoRothEA, low-confidence levels D and E
Confidence scale: A (highest, curated) to E (lowest, predicted from motifs or co-expression)

Confidence E, negative mode of regulation (744):
ABCA5, ABCB9, ABCC12, ABCC8, ABTB1, ACAP3, ACIN1, ACP5, ACSF2, ACTL10, ADAM32, ADAMTS18, ADGRA1, ADGRB2, AFDN, AGAP1, AGER, AGO4, AGPAT3, AKNA, AKR1C4, ALOX5, ALPG, AMPD2, AMY2B,
ANKRD13A, ANKRD37, ANKRD40, ANKRD49, ANKS1A, ANKS3, ANO3, ANPEP, AOPEP, APH1A, APMAP, APOBEC3A, APOF, APOLD1, ARCN1, AREG, ARFGEF1, ARHGEF10, ARHGEF28, ARID4B, ARIH2, ARMCX5, ASB1, ASB18, ASB5,
ASF1A, ASIC1, ATAD3B, ATF4, ATP2A2, ATP2B2, ATP5F1C, AWAT1, AXL, B3GALT5, B4GALT1, B4GALT2, BAALC, BARX1, BCL2L13, BDNF, BMAL1, BNC1, BOLA1, BRIP1, BRMS1, BRSK2, BTN2A2, C11orf91, C1QTNF1,
C1QTNF7, C22orf42, CABP1, CACNA1C, CACNA1E, CACNA1G, CACNA2D2, CACNB2, CADM2, CALCOCO1, CALHM2, CARHSP1, CBR1, CCDC34, CCDC91, CCK, CD200R1, CD79A, CD83, CDADC1, CDC123, CDK10, CEBPG, CELA2A, CELA2B,
CELF1, CELF2, CEP57L1, CEP70, CEP97, CFAP263, CFAP298, CFHR3, CFHR4, CFLAR, CHEK2, CHRNA4, CHRNB2, CHST11, CHST5, CIMIP1, CINP, CKAP2, CLASRP, CLDND2, CLEC7A, CLPP, CLPS, CNOT12, CNOT3,
CNOT6L, CNTN1, COL28A1, COL3A1, COL4A6, COL5A1, COX11, CPEB1, CPEB2, CPNE1, CPQ, CPSF6, CPT1C, CRACR2B, CREB5, CRMP1, CRYBA1, CTNNBL1, CYB5R3, CYB5R4, CYP2C8, CYTH1, DAAM2, DAPL1, DBNL,
DCUN1D4, DDX19A, DDX19B, DEDD, DEF8, DENND11, DENND1B, DENND2D, DENND3, DHX34, DIAPH3, DICER1, DLC1, DLGAP3, DMKN, DNAH2, DNAJA4, DNAJC21, DOCK8, DOCK9, DPH1, DPRX, DPT, DSE, DYDC2,
ECHDC1, ECHDC2, EDC4, EFCAB5, EGFL6, EGLN1, EHHADH, EIF2B5, ELFN1, ELP1, ENDOU, EP400, EPB41, EPHA4, EPN2, EPN3, ERF, ERG, ESRP1, ESRRG, EVA1B, EVL, EZR, F10, F13A1,
F8A1, FAM13A, FAM149A, FAM180A, FAM86B1, FAP, FBLN5, FBXL9P, FBXO30, FCGR2A, FCGR2B, FCRLB, FGFBP1, FHOD3, FIRRM, FLT4, FMNL3, FOXRED2, FRMD3, FRYL, FYTTD1, FZD6, GABRR1, GALE, GALNT18,
GALNT8, GATA4, GCNT1, GCNT2, GGNBP2, GGPS1, GHDC, GHR, GJA10, GLRA1, GLRA2, GLRX5, GLT8D2, GMNN, GNAS, GNL1, GOLGA4, GOLGA8H, GON4L, GPBP1L1, GPER1, GPR31, GPR68, GPR85, GPRASP2,
GPSM2, GSAP, GSPT1, GSTP1, HDAC10, HEATR9, HEMK2, HEXD, HIBCH, HID1, HKDC1, HNRNPK, HOMEZ, HPCAL1, HRH2, HS3ST3A1, HSCB, HTR3D, ICA1L, IDO2, IFFO1, IFNA4, IFNA6, IKBKG, IL11RA,
IL19, IL1B, IL20RB, IL2RG, IL31, IL6R, ILDR2, INSC, INSYN1, INTS7, IRAG2, IRAK1, IRF5, IRGC, ITGB2, ITIH2, IZUMO1R, JMJD1C, KALRN, KANK1, KATNIP, KCNC1, KCNE1, KCNG2, KIAA1217,
KICS2, KIF13A, KIN, KLC2, KLF13, KLHL36, KLK1, KPNA6, KRT12, KRT37, KRT38, KRT86, KRTAP13-1, KRTAP16-1, KRTAP29-1, KRTAP5-1, KRTAP5-10, KRTAP5-11, KRTAP5-2, KRTAP5-3, KRTAP5-7, KRTAP5-8, L1TD1, L3MBTL1, LAT,
LCE3A, LDLR, LIG1, LIN9, LINC02694, LMO3, LONRF2, LPCAT2, LRCH1, LRP2BP, LRRC46, LRRFIP2, LRRTM3, LSM3, LSMEM2, LSP1, LTBP4, LTC4S, MACIR, MADD, MAP3K1, MAP3K15, MAP3K2, MAP3K7CL, MARCHF2,
MARCKS, MBNL2, MCL1, MCM5, MECP2, MEF2C, MEIOB, MEN1, MGAT1, MGAT4A, MGAT4B, MGAT4C, MICALL2, MIER1, MIOX, MMAB, MMP25, MMP8, MRAP, MRPL3, MRS2, MSGN1, MSL2, MTHFR, MTMR10,
MTX1, MUC20, MVK, MXRA8, MYEF2, MYH1, MYH7, MYLK, MYO3B, MYO5C, N4BP2L1, NAA30, NADK2, NAV1, NCKAP5L, NCOA6, NDE1, NDUFS2, NEURL1, NEUROG3, NFASC, NFATC3, NFE2L1, NFIB, NIN,
NISCH, NME9, NMI, NPAP1, NR6A1, NRIP2, NRM, NRROS, NRXN1, NTMT1, NUB1, NUCB2, NUDT12, NUDT6, ODF1, OLFML1, OPALIN, OR10K1, OR2AT4, OR2K2, OR2T29, OR2T5, OR2V1, OR4B1, OR4F17,
OR4F5, OR51A2, OR51A4, OR51G2, OR51Q1, OR52E2, OR52E6, OR52K2, OR52N2, OR8J1, OSBPL11, OXCT1, OXLD1, PACRG, PALM2AKAP2, PANK4, PAQR6, PARP14, PARVG, PCDH1, PCMTD1, PCNX2, PDPK1, PDZD11, PEMT,
PEX10, PEX12, PEX6, PHACTR2, PHLDB1, PHOX2B, PIEZO1, PIK3CD, PITX3, PKP4, PLA2G4F, PLAGL1, PLB1, PLCZ1, PLD1, PLEKHA1, PLEKHG4, PLXNB1, PLXND1, PNLIPRP1, POLR2J3, POLR3G, PON1, POR, POU2F3,
PPFIA4, PPIL6, PPP1R27, PPP1R9A, PRAG1, PRDM2, PRG4, PRKAB2, PRKACA, PRKN, PRMT2IP, PRMT6, PROP1, PRP4K, PRPF38B, PRR19, PRR20C, PRR20E, PRR3, PSD4, PTCH2, PTDSS2, PTGS1, PTK7, PTPN4,
PTPRA, PTX3, PUS7, PVALB, PXK, RAB11FIP1, RAB26, RAD51AP1, RAMP3, RAP1GAP, RASA4, RASA4B, RASGEF1A, RASSF3, RBFOX1, RBM33, RC3H1, RCAN3, RCN1, RCOR2, REEP3, REG1B, RELT, RETN, RFFL,
RFTN2, RGS7, RIMS2, RINT1, RNF113B, RNF14, RNF146, RNF152, RNF220, RNF225, RNPEPL1, RPGR, RPGRIP1, RPS19, RRP12, RSBN1L, S100A4, S1PR2, SAPCD2, SCN4A, SCUBE3, SDC1, SEC14L4, SEC31A, SEMG1,
SEMG2, SEPTIN1, SEPTIN12, SEPTIN9, SERINC2, SEZ6L2, SFT2D1, SH2D1A, SH3D19, SH3KBP1, SH3PXD2A, SH3YL1, SIDT1, SIRT2, SLAMF8, SLC14A2, SLC16A3, SLC17A5, SLC22A1, SLC22A11, SLC22A14, SLC24A1, SLC25A2, SLC28A1, SLC29A1,
SLC34A3, SLC35D1, SLC35G1, SLC38A1, SLC3A1, SLC4A1, SLC4A5, SLC51A, SLC52A3, SLC5A12, SMARCB1, SMCO2, SMIM22, SNAI2, SNX10, SNX27, SOX13, SPACA4, SPAST, SPDYA, SPECC1, SPG11, SPMIP5, SPRED2, SRSF8,
SRY, SSC4D, SSH2, SSPN, SSX1, SSX4B, SSX5, ST8SIA1, STARD10, STAT5A, STK26, STMN2, STON2, STRIP1, STUB1, STXBP2, STXBP5, STXBP5L, SUCNR1, SUN3, SUOX, SUSD6, SYNE2, SYNJ2, SYNJ2BP,
SYT1, TAF1, TAPT1, TAS2R19, TAS2R8, TAT, TATDN2, TBC1D32, TBC1D8, TBX15, TCF3, TDRD7, TEX13B, TEX264, TEX46, TGIF2, TH, THBS3, THUMPD3, TIAM2, TIFAB, TIMM8B, TMC7, TMCO2, TMEM132A,
TMEM132D, TMEM132E, TMEM170B, TMEM200C, TMEM223, TMEM231, TMEM250, TMEM45A, TMEM65, TMEM69, TMPRSS3, TMSB15A, TNFAIP8, TNFSF13, TNK2, TNNI2, TNS1, TOP1MT, TP53INP1, TPD52L3, TRAFD1, TRAPPC9, TRGC1, TRIM37, TRIT1,
TRMT44, TRPC6, TRPV3, TSKU, TSLIG3A, TSPAN12, TTC28, TTC7B, TTLL10, TUBA4A, TUBGCP3, TUBGCP6, TULP4, TXNL1, TYSND1, UBE2K, UBE2L6, UBE4B, UBQLNL, UFSP2, USH1C, USP3, USP39, USP4, VAT1,
VPS16, VWA5B2, WASHC2A, WASHC2C, WDR7, WDR73, WDR74, WNK2, WNT16, WNT5B, XAF1, XKR5, YEATS4, YES1, ZBTB1, ZBTB14, ZBTB33, ZBTB4, ZC3H11A, ZCCHC12, ZDHHC11, ZEB2, ZFAT, ZFYVE28, ZG16,
ZNF134, ZNF219, ZNF224, ZNF23, ZNF248, ZNF317, ZNF33A, ZNF343, ZNF383, ZNF423, ZNF425, ZNF449, ZNF568, ZNF581, ZNF652, ZNF709, ZNF71, ZNF839, ZP1
